# male sex differentiation

Organism: Sus scrofa
Source: Gene Ontology annotations
Aspect: biological process
Evidence codes: IEA electronic annotation; ISS sequence or structural similarity

The establishment of the sex of a male organism by physical differentiation.

Genes annotated directly (3):
- DMRT1 (doublesex and mab-3 related transcription factor 1): involved in, IEA; ISS
- MIR455 (microRNA mir-455): involved in, IEA
- SIX4 (SIX homeobox 4): involved in, IEA

Further genes annotated to more specific terms (53):
A0A287AE08, A0A287AJR1, A0A287BNZ6, A0A4X1THN6, A0A5G2QTR7, A0A5G2RK49, A0A8W4FPD2, ACE, ADAM18, ADAM20, ADAM21, ADAM29, ADAM30, ADAM32, ADAM3A, AMH, AR, C1H18orf63, DNAAF11, F1RJL7, F1S4A3, FGF9, FSHR, GATA1, GATA3,
GATA4, GATA6, GJA1, HMGB2, I3L6Z4, ING2, INHBA, KITLG, LHCGR, LHFPL2, LOC100049687, LOC110256875, LOC110258345, LRP2, MAMLD1, NKX3-1, NR0B1, NR5A1, RARA, REN, SOX9, SRD5A1, SRD5A2, STAT5B, TFAP2C,
WNT2B, WNT5A, WT1

Identifier: GO:0046661
Parent terms: is a sex differentiation; part of multicellular organism development
Child terms with annotated genes: Mullerian duct regression (1); male genitalia development (1); development of animal secondary male sexual characteristics (1); development of primary male sexual characteristics (54)
